# glucosemediated

Organism: Homo sapiens
Source: Harmonizome dataset GeneRIF Biological Term Annotations
Set type: biological term
Association: gene-biological term associations from literature-supported statements describing functions of genes
Measurement: association by literature curation

Genes (17):
ACACA AGTR1 CXCL8 CYP7A1 DUSP6 GCK HMOX1 ICAM1 MAPK1 MAPK3 NOS3 PAK1 PPARA SCD SERPINE1 TGFB1 VCAM1
